microRNA: mmu-miR-7688-5p
Species: Mus musculus
Database: DIANA-TarBase v9

Targets supported by HITS-CLIP (748):
Slc36a4, Helz2, Vcpip1, Hip1, Pofut2, Bltp2, Rock1, Lrp1, Lhfpl2, Asah1, Pik3cg, Xdh, Slc7a8, Parp14, Smarcd2, Plxnd1, Cggbp1, Lrch3, Gas2l3, Itpkb, Tmem33, Heatr5a, Zfp36, Asb8, Atf6,
G6pdx, Plxna1, Kmt2c, Pum1, Ankrd11, Mprip, Atl3, Mycbp2, Syncrip, Oasl2, Phf21a, Rnf213, Camk2d, Hira, Tram1, Cbfb, Mon2, Nceh1, Abhd17b, Bhlhe41, Ahctf1, Skil, Mlec, Slamf9, Inpp4a,
Vps13a, Bmpr2, Sh3bgrl3, Ubr5, Narf, Rap2a, Pde1b, Aff4, Pcdh7, Macf1, Slc3a2, Kat6a, Tm9sf1, Laptm4a, mt-Nd2, Tank, Ascc3, Smg1, Srrt, Hapstr1, Rnd3, Abca1, Naa20, Taok1, Tns3,
Plekhm3, Tubb5, Trib1, Myh9, Tle4, Nup98, Vps51, Samd4b, Tnpo2, Arhgap21, Cpt2, Tent4b, Csde1, Usp47, Rhog, Agps, Klf7, Fam168b, Tcf4, Siglec1, Ier3, Plin2, Shprh, Tmf1, Uba3,
Sash1, Dph6, Map3k1, Ptbp3, C1qa, Bptf, Ralgapb, Eif4g3, Smg6, Pikfyve, Socs4, Cyth4, Ncoa1, Slc6a8, Dync1h1, Kmt2b, Ndst2, Elf2, Chmp5, Cfap97, Ubr3, Mrtfb, Dot1l, Mroh1, Ubr4,
Hook3, Npc2, Sgk1, Slc35e1, Inpp5d, Rab1b, Gart, Ddi2, Amfr, Anapc5, Ankrd17, Sp2, Itm2b, Rfxap, Cic, Ncapd3, Tenm2, Ranbp2, Hipk3, Cadm1, Mfsd1, Hdgfl2, Raph1, Eif4b, Trps1,
Notch2, Gm20716, Cpd, Srrm2, Pigo, Slc66a3, Ywhag, Usp24, Taf4, Mapk6, Nfatc3, Cd68, Zfp553, Maea, Zfp451, Pdzd8, Rpn1, Stk4, Pitpna, Slc8b1, Sugp2, Kpna6, Emc8, Zzz3, Pa2g4,
Foxk1, Raf1, Rbm25, Ubqln1, Ankhd1, Dck, Phc2, Stat1, Abl2, Maml3, Oga, Sik2, Arpc1a, Tbl1xr1, Nipbl, Cog4, Mfap3, Ccm2, Agtpbp1, Emsy, Tanc2, Smim15, Slk, Dab2, Ccar1,
H13, Pkp4, Fem1c, Xylt2, Il6st, Tmx4, Mmp14, Diaph2, Malsu1, Snrnp200, Nsd1, Midn, Zbtb20, Slc38a1, Hectd4, Hadh, Ankrd13c, Numa1, Rgs2, Srsf3, Copa, Zfp275, Ireb2, Nemf, Mtmr12,
Atad2b, Pxk, Dnajb6, Ptprc, Zbed6, Grn, Kidins220, Dazap2, Ppp1r9b, Adnp, BC005537, Eif5b, Zcchc2, Nav1, Cfl2, Agpat4, Noct, Oas2, Ythdf3, Ubn2, Cmtr1, Bcl2l1, Garre1, Adgre1, Klf6,
Slc38a2, Adora2b, Atn1, Ddx6, Mnt, Ubr2, Birc6, Wdfy3, Ik, Ipo7, Slc8a1, Ptpra, Nup93, Plxnb2, Slc48a1, Ctsa, Hmgcs1, Fgd6, Rbbp6, Gsk3b, Usp34, Arid1b, Ptpn6, Cdk6, Epn1,
Ahnak, Irak3, Ptms, Angptl2, Abl1, Dmxl1, Srprb, Cnot4, Tnpo3, Psmd4, Eif4enif1, Tln1, Zfp597, Maz, Taok3, Atp7a, Ino80, Ints2, Xpo5, Ddx17, Mcmbp, Trip12, Son, Ash1l, Dst,
Eif4g1, Tlr4, Gmps, Rc3h2, Slc38a12, Tex264, Hbp1, Fndc3a, Trim56, Wdr37, Zfp367, Rc3h1, Hps3, Osbpl8, Ttc17, Crk, Phc3, Nf1, Tor4a, Pcca, Furin, Derl1, Tubb4b, Pigt, Mob1b,
Zeb2, Tab2, Ctsl, Actn1, Shisa5, Il2rg, Iqsec1, Prr14l, Pogz, Nrros, Spp1, Cacna1d, Pskh1, Arhgap6, Nptn, Pcgf6, Nfat5, Cx3cr1, Zcchc7, Ccnf, Dennd1a, Cep192, Qars1, Kif2a, Macir,
Lrrk1, Lcp1, Cmip, Mknk2, Pik3ap1, Fam91a1, Papola, Zfhx3, Rps3, Usp33, Ncaph, Arhgap5, Pik3r1, Lpl, Prpf8, Fmnl1, Anapc1, Pcbp1, Rp2, Desi2, Zmiz1, Ywhae, Ifnar1, Mpeg1, Rpl4,
Cyb5r3, Tnrc6a, P4hb, Ercc6, Eif1ax, Kctd10, Zc3h12c, Notch1, Cpeb2, Zmynd8, Fbxo45, Msl2, Dock4, Pmp22, Pcm1, Elf4, Sqstm1, Arid1a, Slc25a24, Inppl1, Nckap1l, Vim, Ube2z, Fasn, Cdk12,
Ncoa3, Ensa, Mef2d, Tagln2, Cltc, Ergic2, Reep3, Sf3b1, Gxylt1, Ptch1, Hcfc1, Smc1a, Hars1, Msn, Plec, Sav1, Tnfaip3, Adam17, Smad5, Snx19, Kdm3b, Golga1, Slfn8, Tgfbi, Gcn1,
Dclre1b, Ythdf1, Bltp1, Itsn1, Hnrnpk, Ppp1r15b, Dennd5a, Naa50, Selenop, Rexo1, Sphk2, Tanc1, B4galt6, Tcirg1, Cd47, Xylt1, Myo1f, Nus1, Tmem59, Ilrun, Ankrd28, Cep170, Jade2, Pik3r6, Fgd4,
Hcls1, Flna, Kmt2d, Ncoa6, Cd2ap, Itga5, Tmed5, Cd3e, Btbd7, Slc25a25, Hif1a, Sfxn5, Arel1, Uso1, Fkbp15, Acbd3, Slc5a3, Rab33b, Apc, Spen, Nfe2l1, Marcksl1, Cul9, Lmtk2, Map4k3,
Lig1, Mdn1, Dok1, Srcap, Uhmk1, Hif1an, Ell2, Cdkn1a, Psmd5, Qki, 9930012K11Rik, Ncapg2, Prkacb, Fbxw11, Vsir, Trappc14, Dhx57, Cnot6, Cd180, Mrpl37, Znfx1, Lpgat1, Zfr, Tgoln1, Zmiz2,
Tacc1, Adam9, Rnf111, Slc12a6, Wapl, Sertad2, Cert1, Thoc2, Cdk9, Atp8a1, Nsd3, Nr3c1, C87436, Slc30a7, Atrx, Paics, Kpna1, Hnrnpul1, Cxcr4, Eid3, Ppfia1, Emp1, Sdc3, Atp2b1, Riok1,
Mapk1, Smg8, Cdk14, Epsti1, Tle5, Cdk16, Plxdc1, Rnf11, Lyst, Akap13, Pdcd6ip, Fmn1, Sap25, Fbxl5, Celf1, Cpne1, Cttnbp2nl, Cdc42ep4, Mark2, Rab1a, Pign, Slc16a1, Cnot1, Dhrs3, Plk2,
Map4k4, Wdr26, Smchd1, Klf13, Pcyt1a, Mmd, Cfl1, Slc35f6, Chd7, Pias2, Ubl3, Mbtd1, Vps13d, Ap1b1, Rab32, Lats1, Stim2, Usp9x, Gtf2b, Ube3a, Arid4b, Adam8, Huwe1, Bhlhe40, Rbm47,
Cep350, Mdfic, Gm49368, Plekho2, Zfp36l2, Prrc2c, Ero1a, Nub1, Dcp2, Ep300, Atp8b4, Nfkbid, Clk4, Gde1, Epm2aip1, Dock8, Dennd4c, Nfatc1, Otud4, Alg9, Hsp90ab1, Cpped1, Htt, Kitl, Swap70,
Tmem39b, Arfgef2, Ssh1, Camsap2, Tmem179b, Ucp2, Gnai2, Tstd3, Eml4, Trim41, Cog1, Xpo1, Tob2, Mbnl2, Necap1, Tomm20, Matr3, Ppm1a, Pou2f2, Mterf3, Atr, Egln3, Hdlbp, Afg3l2, Rnf41,
Specc1, Marcks, Dock2, Riok3, Tnrc6b, C9orf72, Blnk, Psmd3, Btg2, Cln5, Hsf1, Phactr4, Sh3tc1, Stx3, Med13, Stat6, Srgap2, Larp1, Kpnb1, Mki67, Rrm1, Dusp3, Ncdn, Susd6, Fbrsl1,
Zfp91, Ralgapa1, Csf1r, Rhob, Yy1, Med13l, Dgkz, Akap9, Nbeal1, Plagl2, Fam120b, Tpr, Ncor1, Vps13c, Pspc1, Dnmt3a, Abi1, Brd2, Ccnt2, Zfp292, Rfx3, Ifi207, Stag2, Rif1, Tlr13,
Fbf1, Fam53b, Dazap1, Qser1, Map3k9, Setd2, Abcc1, Pik3c2a, Fnbp1, Ggta1, Sel1l, Stk11ip, Fbxo25, Ago3, Rbm5, N4bp1, Rcc1, Slc44a1, Adamts6, Mtpn, Otud6b, Bag3, Emilin2, Kmt2a, Maml2,
Ubtf, Mex3b, Zdhhc14, Usp45, Vps13b, Wdr7, Unc13d, Rtf1, Rab6a, Kansl1, Smarcal1, Zfp36l1, Dpp8, Srsf6, Timp2, Pten, Rab5c, Psap, Dnaja3, R3hdm2, Cdipt, Ubap2l, Fli1, Myef2, Itpripl2,
Cdc37, Fnip1, Nkain1, Gdi1, Nktr, Epb41l2, Rbms1, Tmem106b, Hycc2, Neu1, Mtss1, Unc93b1, Socs6, Zfp850, Pank3, Topors, Rnf121, Lrch4, Uqcrc2, Golgb1, Fnip2, Hmga2, Ywhab
